Relations of Homo sapiens DPYSL3 in curated interaction databases, through Pathway Commons

DPYSL3 interacts with ACD (IntAct/BioGRID) [PMID 21044950]; ACTC1 (BioGRID) [PMID 30890647]; ARMC1 (IntAct/BioGRID) [PMID 26186194, 28514442, 33961781]; BAG5 (BioGRID) [PMID 32850835]; BAP1 (BioGRID) [PMID 35446349]; BICD2 (BioGRID) [PMID 28718761]; BMI1 (IntAct) [PMID 34316702]; C3orf49 (BioGRID) [PMID 33961781]; CBL (BioGRID) [PMID 36470425]; CCNF (BioGRID) [PMID 36114006]; CDCA8 (IntAct/BioGRID) [PMID 26186194, 28514442, 33961781]; CDK2 (BioGRID) [PMID 21319273]; CRMP1 (IntAct/BioGRID) [PMID 25416956, 28514442, 32296183, 33961781]; CUL2 (BioGRID) [PMID 22863883]; CUL3 (BioGRID) [PMID 35563538]; DDX39A (BioGRID) [PMID 32393512]; DEAF1 (HPRD) [PMID 10956643]; DGUOK (IntAct/BioGRID) [PMID 26186194, 28514442, 33961781]; DISC1 (IntAct/BioGRID) [PMID 17043677, 31413325]; DNAAF2 (IntAct/BioGRID) [PMID 26186194, 28514442, 33961781]; DPYS (IntAct/BioGRID) [PMID 28514442, 33961781]; DPYSL2 (IntAct/BioGRID) [PMID 25416956, 28514442, 29892012, 31515488, 32296183, 33961781]; DPYSL4 (IntAct/BioGRID) [PMID 28514442, 33961781]; DPYSL5 (IntAct/BioGRID) [PMID 28514442, 32296183, 33961781]; DYRK1A (BioGRID) [PMID 30979931].
DPYSL3 interacts with EYA1 (IntAct/BioGRID) [PMID 27880917]; EZH2 (BioGRID) [PMID 36517590]; FANCM (BioGRID) [PMID 33961781]; G3BP1 (BioGRID) [PMID 26777405]; GALNT2 (BioGRID) [PMID 33961781]; GPM6A (BioGRID) [PMID 33961781]; GRN (IntAct) [PMID 26370502]; HAX1 (IntAct/BioGRID) [PMID 26186194, 28514442, 33961781]; JUP (BioGRID) [PMID 22863883]; KIZ (IntAct/BioGRID) [PMID 28514442, 33961781]; KRT17 (BioGRID) [PMID 29859926]; LRRK2 (IntAct) [PMID 24947832]; MAPT (IntAct) [PMID 35063084]; MAX (BIND) [PMID 12808131]; MCM2 (BioGRID) [PMID 25963833]; MED4 (IntAct/BioGRID) [PMID 25281560]; MSH2 (BioGRID) [PMID 22863883]; MYC (BIND/BioGRID) [PMID 12808131, 35013218]; NAA40 (BioGRID) [PMID 33916271]; NEUROG3 (BioGRID) [PMID 33961781]; NTRK1 (BioGRID) [PMID 25921289]; NUFIP1 (IntAct/BioGRID) [PMID 26186194, 28514442, 33961781]; OSGEP (BioGRID) [PMID 33961781]; OTUD6A (IntAct/BioGRID) [PMID 32296183]; PLEKHA4 (BioGRID) [PMID 31091453].
DPYSL3 interacts with POLR2A (BioGRID) [PMID 33961781]; POT1 (IntAct/BioGRID) [PMID 21044950]; PPM1J (IntAct/BioGRID) [PMID 27880917]; PRDM1 (IntAct/BioGRID) [PMID 28514442, 33961781]; PRKAA1 (BioGRID) [PMID 33961781]; PRKN (BioGRID) [PMID 35256949, 35509820]; RRP7A (IntAct/BioGRID) [PMID 26186194, 28514442, 33961781]; RWDD2A (BioGRID) [PMID 33961781]; SEC23A (BioGRID) [PMID 22863883]; SPDL1 (BioGRID) [PMID 30258100]; ST13 (BioGRID) [PMID 22863883]; TERF1 (IntAct/BioGRID) [PMID 21044950]; TGOLN2 (BioGRID) [PMID 35696571]; TNIK (IntAct/BioGRID) [PMID 17043677, 31413325]; TRIM67 (BioGRID) [PMID 36215168]; TTLL6 (BioGRID) [PMID 33961781]; TUBA1A (IntAct/BioGRID) [PMID 29568061]; TUBB (BioGRID) [PMID 34079125]; UGT1A1 (BioGRID) [PMID 33961781]; WWP2 (BioGRID) [PMID 31048545]; XRCC6 (BioGRID) [PMID 22863883]; YWHAG (IntAct/BioGRID) [PMID 36931259]; YWHAH (IntAct/BioGRID) [PMID 36931259]; ZNF248 (BioGRID) [PMID 33961781].